Organism: Homo sapiens
Source: Harmonizome dataset DisGeNET Gene-Disease Associations
Set type: disease
Association: gene-disease associations curated from genetic association studies
Measurement: genetic association by data aggregation from genome-wide association and other genetic association studies

Genes (38):
- AGT (angiotensinogen)
- AR (androgen receptor)
- ARR3 (arrestin 3)
- CASP3 (caspase 3)
- CASP9 (caspase 9)
- CASR (calcium sensing receptor)
- CCL11 (C-C motif chemokine ligand 11)
- CD38 (CD38 molecule)
- COX8A (cytochrome c oxidase subunit 8A)
- CXADR (CXADR cell adhesion molecule)
- CYP1B1 (cytochrome P450 family 1 subfamily B member 1)
- EDA (ectodysplasin A)
- EDARADD (EDAR associated via death domain)
- G6PD (glucose-6-phosphate dehydrogenase)
- GJB6 (gap junction protein beta 6)
- HAND2 (heart and neural crest derivatives expressed 2)
- IFNA1 (interferon alpha 1)
- IFNA13 (interferon alpha 13)
- IKBKG (inhibitor of nuclear factor kappa B kinase regulatory subunit gamma)
- IL4 (interleukin 4)
- MPO (myeloperoxidase)
- MUC1 (mucin 1, cell surface associated)
- NF2 (NF2, moesin-ezrin-radixin like (MERLIN) tumor suppressor)
- NFKB1 (nuclear factor kappa B subunit 1)
- NR1I3 (nuclear receptor subfamily 1 group I member 3)
- NSDHL (NAD(P) dependent 3-beta-hydroxysteroid dehydrogenase NSDHL)
- PREP (prolyl endopeptidase)
- PRKAR1A (protein kinase cAMP-dependent type I regulatory subunit alpha)
- PROKR2 (prokineticin receptor 2)
- SHARPIN (SHANK associated RH domain interactor)
- SIRT1 (sirtuin 1)
- SPG7 (SPG7 matrix AAA peptidase subunit, paraplegin)
- SPIN2A (spindlin family member 2A)
- STAT6 (signal transducer and activator of transcription 6)
- TNF (tumor necrosis factor)
- TNFRSF1A (TNF receptor superfamily member 1A)
- TRAF6 (TNF receptor associated factor 6)
- TRIM13 (tripartite motif containing 13)

Gene list: Bloch Sulzberger Syndrome
Link: https://www.disgenet.org/browser/0/1/0/C0021171
